# cell-matrix adhesion (GO:0007160)

Organism: Danio rerio
Source: FishEnrichr library GO Biological Process 2018
Set type: genes annotated to a Gene Ontology biological process

Genes (29):
- arhgef28a (Rho guanine nucleotide exchange factor 28a)
- blzf1 (basic leucine zipper nuclear factor 1)
- hpse (heparanase)
- ilk (integrin linked kinase)
- itga7 (integrin subunit alpha 7)
- itgb1a (integrin subunit beta 1a)
- itgb1b (integrin subunit beta 1b)
- itgb2 (integrin subunit beta 2)
- itgb3a (integrin subunit beta 3a)
- itgb3b (integrin subunit beta 3b)
- itgb4 (integrin subunit beta 4)
- itgb5 (integrin subunit beta 5)
- itgb6 (integrin subunit beta 6)
- itgb7 (integrin subunit beta 7)
- itgb8 (integrin subunit beta 8)
- itgbl1 (integrin subunit beta like 1)
- lurap1 (leucine rich adaptor protein 1)
- mslna (mesothelin a)
- myo18aa (myosin XVIIIAa)
- myo18ab (myosin XVIIIA b)
- parvb (parvin, beta)
- si:ch211-150j10
- si:ch211-215c18
- si:ch211-286o17
- si:dkey-261h17
- si:dkey-71b5
- si:dkeyp-69c1
- thy1 (Thy-1 cell surface antigen)
- vwa2 (von Willebrand factor A domain containing 2)
